Theileria annulata: curated Gene Ontology annotations
Source: UniProt-GOA
Evidence codes: EXP inferred from experiment; IDA direct assay; ISS sequence or structural similarity

RNA polymerase II CTD heptapeptide repeat kinase activity (molecular function, GO:0008353)
- CRK2 (Cyclin-dependent kinase 2 homolog): enables, ISS

cytochrome-c oxidase activity (molecular function, GO:0004129)
- MT-CO3 (Cytochrome c oxidase subunit 3): enables, ISS
- MT-CO1 (Cytochrome c oxidase subunit 1): enables, ISS

peptidyl-prolyl cis-trans isomerase activity (molecular function, GO:0003755)
- PIN1 (Peptidyl-prolyl cis-trans isomerase NIMA-interacting 1): enables, EXP PMID:25624101; enables, IDA PMID:25624101

protein serine kinase activity (molecular function, GO:0106310)
- CRK2: enables, ISS

cytoplasm (cellular component, GO:0005737)
- RPL5 (Large ribosomal subunit protein uL18): located in, ISS
- CRK2: located in, ISS

extracellular region (cellular component, GO:0005576)
- PIN1: located in, ISS

host cell cytoplasm (cellular component, GO:0030430)
- PIN1: located in, ISS; located in, IDA PMID:25624101

host cell nucleus (cellular component, GO:0042025)
- PIN1: located in, ISS; located in, IDA PMID:25624101

mitochondrial inner membrane (cellular component, GO:0005743)
- MT-CO3: located in, ISS
- MT-CO1: located in, ISS
- MT-CYB (Cytochrome b): located in, ISS

nucleus (cellular component, GO:0005634)
- RPL5: located in, ISS

respiratory chain complex IV (cellular component, GO:0045277)
- MT-CO1: part of, ISS

symbiont-mediated perturbation of host process (biological process, GO:0044003)
- PIN1: involved in, IDA PMID:25624101
